# LEUTX (leucine twenty homeobox)

Organism: Homo sapiens
Source: ChEA3 tissue library, prostate
Content: genes co-expressed with the factor in samples of this tissue

Co-expressed genes (300):
ASCL4, SBK2, ATP6V1G3, PLSCR5, FOXI1, DMRT2, RP5-831C21.1, GPRC6A, RP11-432M8.11, ATP6V0A4, RP11-451F20.1, RP11-321E2.10, FMO1, RP11-420K14.2, RP11-420O16.2, BRINP2, FRMD7, KRTAP5-8, GRB14, RP11-432M8.17, ATP6V1B1, PCDH8P1, PAK5, ATP6V1C2, PYY,
MAG, KERA, CYP3A7, PRAMEF4, HSFY4P, FBN3, ATP6V0D2, STK32A, OVOL3, RP11-63E5.1, TRIM43, MBD3L3, ASCL3, ZNF521, RP11-358N4.6, FGF16, IGKV3D-7, RFPL4B, RP11-321E2.13, PRAMEF28P, RP11-432M8.8, KHDC1P1, CCKBR, OLIG3, TNMD,
PRAMEF5, TRIM43B, KIT, PRAMEF2, RBP1, RP11-109N23.6, SOSTDC1, BARX2, DMRT3, WNT6, RP11-420K14.3, TRIM43CP, RP11-554D14.4, HOXC11, PRAMEF6, IGHVII-60-1, CDKAL1, RARRES2P6, AL590762.7, POU4F1, ADAMTS19, TRIM51, HIGD1AP13, RP11-336N8.4, RP11-561N12.5,
STK31, PRAMEF14, OXGR1, ADAMTS18, GLDC, IGKV2OR2-10, PRAMEF25, TRIM49C, TAC3, MYCN, PRAMEF9, MRPL40P1, CCNO, AMBN, RP11-432M8.13, STAC2, LYPD1, RP11-133N21.12, RP11-529A4.16, CCKAR, RPS26P4, OR7E5P, AP000362.1, RPL6P5, RP1-20I3.3,
MBD3L2, AP000721.4, HSD11B2, HPDL, MAD2L2, NPY1R, NAT14, EFHD1, PRAMEF11, CLDN6, PTDSS2, TRIM49, BMS1P19, CENPW, RP11-32D4.1, RP11-735A19.2, SLC6A12, CALHM3, H2BW2, KHDC1L, AC018641.7, CYCSP19, ALDH1A1, MBD3L5, CEMP1,
RFPL4A, AC074338.5, LL22NC03-23C6.15, CTD-2526L21.3, AC073135.7, SEPTIN14P13, SEPTIN14P3, SEPT14P9, ABHD17AP8, ATF5, FABP3P2, AC009491.1, SNX3P1X, TRIM53CP, CTD-2545M3.6, USP9YP20, CABLES1, PRAMEF33, AC010525.5, RCOR2, PAFAH1B3, PRR22, RP11-510D21.2, RP1-281E18.1, AC009237.13,
RP11-572C15.3, RPL29P29, SNAPC5P1, SLC30A3, DGKI, RP11-421H10.2, TNNC2, RP11-561N12.8, DEFB126, SSU72L1, RP11-415H23.4, TAF11, CTD-2267G17.2, CYCSP30, NT5DC2, NDUFS5, GS1-388B5.2, MRPS16P3, RP11-318G8.1, RP11-676B18.2, TGIF2LY, RP11-600G3.1, RP11-639F1.2, RPS28P7, TRIM51BP,
AC006070.12, RP13-650G11.1, SDHDP1, ABC12-47043100G14.2, RFPL4AL1, LHX9, AC012314.1, AC012314.2, AC012314.3, AC012314.4, AC012314.5, AC012314.6, MRPS26, MRPS34, AC083760.1, PROM1, CTB-10G5.1, DSG4, PRAMEF15, RP11-135M8__A.1, RP11-485B17.3, INSRR, TRIM53AP, PLEKHJ1, TRIM60P9Y,
CLDN22, PDE1C, KRT8P34, RP11-356K22.1, ELOCP29, RP4-775C13.2, ARHGEF19, RP1-228P16.1, TAAR6, AC112719.1, IGKV1D-22, DOK5, TMSB4XP8, SLC5A6, PTCHD3, CTD-3073N11.7, AC011753.6, RP5-1025A1.2, RPF2P2, POLR2F, GJB7, GSTA3, SSU72L6, ARL5AP1, IGKV2OR2-7,
IGKV2OR2-7D, KRTAP10-2, RP11-699A7.1, C16orf78, ARSH, CCNJP1, RP11-369J21.11, OR5AQ1P, XXBAC-BPGBPG34I8.2, APOOP3, RP5-1033H2.1, ZDHHC20P3, TRIM64EP, TTC39CP1, OR5G3, OR5BP1P, RP11-79C6.1, RPS3AP17, CLCN2, CTD-2355J17.2, TGIF2LX, UGT2B17, HYAL2, IGKV3D-25, ATP6V0B,
GPR50, RP11-793H4.1, DNAJC19P2, AC104534.3, KRTAP6-1, KRTAP8-3P, NDUFA1, VCY, VCY1B, RP11-134N8.2, ST3GAL6, LL22NC03-22A12.12, KRTAP5-3, RP11-432M8.9, RP11-23J9.3, ATP5MC3, RP11-1267H10.4, XKRYP1, XKRYP2, LL22NC03-75A1.9, TMEM100, UNCX, RP11-763B22.11, MRPL12, OR10D5P,
ATP5F1D, SNRPF, RP11-10F11.4, RP13-359K18.1, USP9YP1, DEFB104A, RP11-612J15.3, VN1R92P, BNIP3P9, RBM48P1, PTCHD3P2, AC016727.3, COX5A, RP11-58O3.1, RP11-419M24.4, YWHAEP4, OR5B17, AC006262.11, OOSP1P2, KAAG1, RP11-77B22.1, RP11-432M8.12, TFAMP2, RP11-153F5.2, RP3-425P12.4
